response to copper ion
Saccharomyces cerevisiae S288C, Gene Ontology annotations

Any process that results in a change in state or activity of a cell or an organism (in terms of movement, secretion, enzyme production, gene expression, etc.) as a result of a copper ion stimulus.

Identifier: GO:0046688
Synonyms: response to copper
Parent terms: is a response to metal ion
Child terms with annotated genes: stress response to copper ion (4)
Aspect: biological process
Evidence codes: IMP mutant phenotype

Genes annotated directly (5):
- CUP1-1 (metallothionein CUP1-1): involved in, IMP PMID:6370791
- CUP1-2 (metallothionein CUP1-2): involved in, IMP PMID:6370791
- CUP2 (Cup2p): involved in, IMP PMID:3043194
- FET3 (ferroxidase FET3): involved in, IMP PMID:12954629
- YCR102C (uncharacterized protein): involved in, IMP PMID:15886332

Further genes annotated to more specific terms (1):
PCA1
